Human Deoxyribonucleic acid (hDNA)
Therapeutic Target Database, successful target



Drugs by highest clinical status
Approved: Melphalan (modulator); Bendamustine hydrochloride (modulator); Melphalan flufenamide (binder); DTI-015 (binder); Altretamine (breaker); Ifosfamide (modulator); Pipobroman (binder); Mechlorethamine (intercalator); Lomustine (inhibitor); Bleomycin (breaker); Busulfan (modulator); Procarbazine; Adenine (binder); Mitomycin A; Temozolomide (modulator); Cyclophosphamide (modulator); Radium-223-Dichloride (modulator); Neocarzinostatin (modulator); Streptozocin (breaker); Uracil mustard (modulator); Dornase Alfa (breaker); Dactinomycin (breaker); Pirarubicin (modulator); Cisplatin (modulator); Decitabine (modulator); Carboplatin (modulator); Mitomycin (binder); Oxaliplatin (modulator); Dacarbazine (breaker); Zinostatin stimalamer (modulator); Daunorubicin (intercalator); Lurbinectedin (inhibitor)
Registered: Dicycloplatin (inhibitor)
Phase 3: Pafuramidine (modulator); VAL-083 (modulator); Laromustine (binder); Apaziquone (modulator); Glufosfamide (modulator); Taxol/Paraplatin/Herceptin (binder)
Phase 2: NDDP (binder); DM-CHOC-PEN (modulator); JM216 (modulator); LADIRUBICIN (binder); CGC-11047 (modulator); TETRAPLATIN TETRANITRATE (binder); TROXACITABINE (binder); TH-302 (modulator); TOL-3021 (modulator); PM-00104 (modulator); CYSTEMUSTINE (binder); FAD-104 (binder); NHS-IL2-LT (modulator); OBI-3424; 13-DEOXYADRIAMYCIN HYDROCHLORIDE (modulator); CO-101 (inhibitor)
Phase 1/2: SECTA belomycin (binder); BN-2629 (binder); MBO7133 (binder); GTU-TB vaccine
Phase 1: RH 1 (modulator); 5-FP (binder); GALAMUSTINE HYDROCHLORIDE (antagonist); INO-3510; BIZELESIN (inhibitor); DABIS MALEATE (binder); NC-4016 (inhibitor); FFC-14A (binder); INO-3401; PENCLOMEDINE (modulator); Pennvax-B; T-0128 (inhibitor); Pennvax-G; Thiarabine (inhibitor); LY-2334737 (modulator); DFP-14927
Discontinued in Phase 3: KW-2149 (binder); ARANOSE (binder); Abetimus sodium (inhibitor)
Discontinued in Phase 2: BBR-3438 (binder); Tallimustine (modulator); TV-4710 (inhibitor); TOPIXANTRONE HYDROCHLORIDE (inhibitor); NB-506 (inhibitor); PIBROZELESIN HYDROCHLORIDE (binder); BISNAFIDE MESILATE (inhibitor); CARZELESIN (binder); AP-5346 (inhibitor); ADOZELESIN (binder)
Discontinued in Phase 1: ZD-2767 (binder); S-23906-1 (binder); SW-33377 (binder); PLD-147 (binder); FK-973 (binder); RB-6145 (binder); SR-271425 (binder); Clomet (inhibitor)
Preclinical: Indol-3-carbinol (binder)
Terminated: Talisomycin (breaker); Bisbenzimide (Hoechst 33258) (binder (minor groove binder)); BW-A502U (binder); Doxorubicin-CEA conjugate (modulator)
Investigative: AMBAZONE (binder); 2-(3,4-Dihydroxyphenyl)Acetic Acid (inhibitor); Nitracrine (breaker); Thiamin Diphosphate (inhibitor); Lipid Fragment (inhibitor); Ethidium (intercalator); doxorubicin-peptide-PEG conjugate (modulator); doxorubicin-LL2 conjugate (modulator); alphabeta-methyleneADP (inhibitor); Beta-D-Glucose (inhibitor)
